Organism: Xenopus tropicalis
Source: Gene Ontology annotations
Aspect: molecular function
Evidence codes: IBA biological aspect of ancestor

Genes annotated directly (2):
- bcat1 (branched chain amino-acid transaminase 1, cytosolic): enables, IBA
- bcat2 (branched chain amino-acid transaminase 2, mitochondrial): enables, IBA

GO term: L-isoleucine:2-oxoglutarate transaminase activity
Catalysis of the reaction: L-isoleucine + 2-oxoglutarate = (S)-3-methyl-2-oxopentanoate + L-glutamate.
Identifier: GO:0052656
Synonyms: L-isoleucine aminotransferase activity; L-isoleucine-2-oxoglutarate transaminase activity
Parent terms: is a branched-chain-amino-acid:2-oxoglutarate transaminase activity
